# cell migration

Organism: Homo sapiens
Source: Gene Ontology annotations
Aspect: biological process
Further genes annotated only to more specific terms: 489
Evidence codes: IBA biological aspect of ancestor; IDA direct assay; IEA electronic annotation; IGI genetic interaction; IMP mutant phenotype; ISS sequence or structural similarity; NAS non-traceable author statement; TAS traceable author statement

The controlled self-propelled movement of a cell from one site to a destination guided by molecular cues.

Genes annotated directly (126):
- ABI2 (abl interactor 2): involved in, TAS PMID:12011975
- ADAMTS12 (ADAM metallopeptidase with thrombospondin type 1 motif 12): involved in, IMP (occurs in mononuclear cytotrophoblast cell; occurs in placenta) PMID:21494557
- ADGRE2 (adhesion G protein-coupled receptor E2): involved in, IMP PMID:17928360
- ADGRG1 (adhesion G protein-coupled receptor G1): involved in, IDA PMID:27068534; IEA
- ANG (angiogenin): involved in, IMP PMID:17125737
- APC (APC regulator of Wnt signaling pathway): involved in, IMP PMID:19151759; IBA
- ARF4 (ARF GTPase 4): involved in, IDA PMID:22004728
- ARPC5 (actin related protein 2/3 complex subunit 5): involved in, IMP PMID:22378351; IBA
- ASAP3 (ArfGAP with SH3 domain, ankyrin repeat and PH domain 3): involved in, IMP PMID:18400762; IEA; IBA
- AVL9 (AVL9 cell migration associated): involved in, IDA PMID:22595670
- BAMBI (BMP and activin membrane bound inhibitor): involved in, IDA PMID:19328798
- BCAR1 (BCAR1 scaffold protein, Cas family member): involved in, IDA PMID:9425168; IBA; IEA
- BRAT1 (BRCA1 associated ATM activator 1): involved in, IMP PMID:25070371
- BTG1 (BTG anti-proliferation factor 1): involved in, NAS PMID:15033446
- CARMIL1 (capping protein regulator and myosin 1 linker 1): involved in, IMP PMID:19846667; IBA
- CCDC88A (coiled-coil and HOOK domain protein 88A): involved in, IMP PMID:16139227
- CD24 (CD24 molecule): involved in, IEA; ISS PMID:16390867
- CD44 (CD44 molecule (IN blood group)): involved in, IDA PMID:22726066
- CD63 (CD63 molecule): involved in, IMP PMID:23632027
- CDC42BPA (CDC42 binding protein kinase alpha): involved in, IMP PMID:18854160
- CDC42BPB (CDC42 binding protein kinase beta): involved in, IMP PMID:18854160; IEA
- CDH11 (cadherin 11): involved in, IBA; ISS (occurs in aortic valve leaflet; part of aortic valve formation) PMID:26188246
- CDK1 (cyclin dependent kinase 1): involved in, TAS PMID:17200138
- CEACAM1 (CEA cell adhesion molecule 1): involved in, NAS PMID:15687237
- CEP85 (centrosomal protein 85): involved in, IMP PMID:32107292
- COL5A1 (collagen type V alpha 1 chain): involved in, IMP PMID:18305566
- CORO1B (coronin 1B): involved in, IDA PMID:16027158; IBA
- CUL3 (cullin 3): involved in, IMP PMID:19782033
- CUL5 (cullin 5): involved in, IDA PMID:35512830
- CXCL17 (C-X-C motif chemokine ligand 17): involved in, IDA PMID:41167449
- DEPDC1B (DEP domain containing 1B): involved in, IMP PMID:24971537
- DGKZ (diacylglycerol kinase zeta): involved in, NAS PMID:15157668
- DOCK5 (dedicator of cytokinesis 5): involved in, IEA; IBA
- EMILIN1 (elastin microfibril interfacer 1): involved in, IMP PMID:18463100
- ENG (endoglin): involved in, IMP PMID:18223685
- ENPEP (glutamyl aminopeptidase): acts upstream of or within, IDA PMID:14998491
- EPHA2 (EPH receptor A2): involved in, IMP PMID:23358419
- EPHB3 (EPH receptor B3): involved in, IDA PMID:15536074; IEA
- ERBB4 (erb-b2 receptor tyrosine kinase 4): involved in, IDA PMID:9135143
- FGFR1 (fibroblast growth factor receptor 1): involved in, TAS PMID:15863030
- FGFR4 (fibroblast growth factor receptor 4): involved in, IMP PMID:20876804
- FLT1 (fms related receptor tyrosine kinase 1): involved in, IMP PMID:8605350; IBA
- FMN2 (formin 2): involved in, IMP PMID:24223803
- FMNL3 (formin like 3): involved in, IMP PMID:24223803; IBA
- FOXC1 (forkhead box C1): involved in, IDA PMID:20406990; IMP PMID:22991501
- FSCN1 (fascin actin-bundling protein 1): involved in, IMP PMID:20393565; IBA; IEA
- GOLPH3 (golgi phosphoprotein 3): involved in, IMP PMID:23500462
- GPC6 (glypican 6): involved in, IDA PMID:21871017; IBA
- IGFBP6 (insulin like growth factor binding protein 6): involved in, IDA PMID:24003225
- IL12A (interleukin 12A): involved in, IDA PMID:7903063
- IL12B (interleukin 12B): involved in, IDA PMID:7903063
- IQGAP1 (IQ motif containing GTPase activating protein 1): involved in, IMP (part of cellular response to epidermal growth factor stimulus) PMID:26242911; IEA
- ITGAV (integrin subunit alpha V): involved in, IMP PMID:26934001; IEA
- ITGB1 (integrin subunit beta 1): involved in, TAS PMID:11919189; IBA
- ITGB1BP1 (integrin subunit beta 1 binding protein 1): involved in, TAS PMID:11919189; IEA
- ITGB5 (integrin subunit beta 5): involved in, IMP PMID:26934001; IBA
- JUP (junction plakoglobin): involved in, IMP PMID:18937352
- KCTD13 (potassium channel tetramerization domain containing 13): involved in, IMP PMID:19782033
- KNSTRN (kinetochore localized astrin (SPAG5) binding protein): involved in, IMP (part of cellular response to epidermal growth factor stimulus) PMID:26242911
- L1CAM (L1 cell adhesion molecule): involved in, IDA PMID:22973895
- LAMA5 (laminin subunit alpha 5): involved in, IDA PMID:11821406; IEA
- LAMC1 (laminin subunit gamma 1): involved in, IMP PMID:15561105
- LCP1 (lymphocyte cytosolic protein 1): involved in, IMP PMID:16636079
- MAPRE1 (microtubule associated protein RP/EB family member 1): involved in, IMP PMID:26242911
- MAS1 (MAS1 proto-oncogene, G protein-coupled receptor): involved in, IDA PMID:41167449
- MISP (mitotic spindle positioning): involved in, IMP PMID:23574715
- MMP2 (matrix metallopeptidase 2): involved in, IMP PMID:31879982; IEA
- MMP9 (matrix metallopeptidase 9): involved in, TAS PMID:23675531; IGI with RNAcentral:URS000029D9F1_9606 PMID:28280358
- MRGPRX1 (MAS related GPR family member X1): involved in, IDA PMID:41167449
- MRGPRX2 (MAS related GPR family member X2): involved in, IDA PMID:41167449
- MYO18A (myosin XVIIIA): involved in, IMP PMID:18854160
- NANOS1 (nanos C2HC-type zinc finger 1): involved in, IDA PMID:18223680
- NARS1 (asparaginyl-tRNA synthetase 1): involved in, IDA PMID:9421509
- NFATC2 (nuclear factor of activated T cells 2): involved in, IDA PMID:21871017
- NOX1 (NADPH oxidase 1): involved in, IMP PMID:18023288
- OCIAD2 (OCIA domain containing 2): involved in, IMP PMID:29743632
- OR51E2 (olfactory receptor family 51 subfamily E member 2): involved in, IMP PMID:29249973
- PAK1 (p21 (RAC1) activated kinase 1): acts upstream of or within, IMP PMID:27917469 | involved in, IBA
- PAK4 (p21 (RAC1) activated kinase 4): involved in, TAS PMID:20070256
- PAK5 (p21 (RAC1) activated kinase 5): involved in, TAS PMID:20070256
- PARP9 (poly(ADP-ribose) polymerase family member 9): involved in, TAS PMID:11110709
- PDPK1 (3-phosphoinositide dependent protein kinase 1): involved in, IMP PMID:22454520
- PDPN (podoplanin): involved in, ISS; IBA
- PEAK1 (pseudopodium enriched atypical kinase 1): involved in, IDA PMID:20534451; IMP PMID:23105102
- PHB2 (prohibitin 2): involved in, IDA PMID:24003225
- PIK3CB (phosphatidylinositol-4,5-bisphosphate 3-kinase catalytic subunit beta): involved in, TAS PMID:21035500; TAS PMID:21321382; IBA
- PIP5K1A (phosphatidylinositol-4-phosphate 5-kinase type 1 alpha): involved in, NAS PMID:15157668
- PLCG1 (phospholipase C gamma 1): involved in, IMP PMID:22454520
- PLXNB1 (plexin B1): involved in, NAS PMID:10520995
- PODXL (podocalyxin like): involved in, IEA; ISS; IBA
- PPP1R9B (protein phosphatase 1 regulatory subunit 9B): involved in, IMP PMID:19151759
- PRAG1 (PEAK1 related, kinase-activating pseudokinase 1): involved in, IMP PMID:29079850
- PSG2 (pregnancy specific beta-1-glycoprotein 2): involved in, NAS PMID:3260773
- PTK2 (protein tyrosine kinase 2): involved in, IMP PMID:20305651; IMP PMID:26934001
- PTK6 (protein tyrosine kinase 6): involved in, IDA PMID:15572663
- PTK7 (protein tyrosine kinase 7 (inactive)): involved in, IMP PMID:20837484
- PTPRF (protein tyrosine phosphatase receptor type F): involved in, IMP PMID:23358419
- PTPRK (protein tyrosine phosphatase receptor type K): involved in, IMP PMID:15899872
- PXN (paxillin): involved in, IMP PMID:23275153; IMP PMID:26693054
- RAB1A (RAB1A, member RAS oncogene family): involved in, IMP PMID:20639577; IEA
- RAB40C (RAB40C, member RAS oncogene family): involved in, IMP PMID:35512830
- RAC1 (Rac family small GTPase 1): involved in, IDA PMID:23512198; IMP PMID:26934001
- RASGEF1A (RasGEF domain family member 1A): involved in, IDA PMID:17121879
- RHBDF1 (rhomboid 5 homolog 1): involved in, IMP PMID:18832597
- RHOA (ras homolog family member A): involved in, IMP PMID:19782033; IGI with UniProtKB:F1RFU7 (occurs in aortic valve leaflet; part of aortic valve formation) PMID:26188246; IDA PMID:26529257; IBA
- SACK1D (scaffolding CK1 anchoring protein D): involved in, IDA PMID:24344117
- SCRIB (scribble planar cell polarity protein): involved in, IMP PMID:18716323; IBA; IEA
- SCYL3 (SCY1 like pseudokinase 3): involved in, NAS PMID:12651155
- SH3BP1 (SH3 domain binding protein 1): involved in, IMP PMID:21658605
- SIX2 (SIX homeobox 2): involved in, IDA PMID:22995329
- SLC9A1 (solute carrier family 9 member A1): involved in, TAS PMID:17565280
- SPATA13 (spermatogenesis associated 13): involved in, IMP PMID:17145773; IMP PMID:19151759
- SPDL1 (spindle apparatus coiled-coil protein 1): involved in, IMP PMID:30258100
- SYDE1 (synapse defective Rho GTPase activating protein 1): acts upstream of or within, IDA PMID:27917469; IMP PMID:27917469 | involved in, IBA
- SYDE2 (synapse defective Rho GTPase homolog 2): acts upstream of or within, IDA PMID:27917469 | involved in, IBA
- TAOK2 (TAO kinase 2): involved in, NAS PMID:10660600
- TGFB2 (transforming growth factor beta 2): involved in, IDA PMID:10092230
- TGFBR3 (transforming growth factor beta receptor 3): involved in, ISS; IBA
- THBS1 (thrombospondin 1): involved in, IDA PMID:18555217
- TIAM1 (TIAM Rac1 associated GEF 1): involved in, IMP PMID:20361982
- TMEM18 (transmembrane protein 18): involved in, IDA PMID:18559506
- TNFAIP1 (TNF alpha induced protein 1): involved in, IMP PMID:19782033
- USP45 (ubiquitin specific peptidase 45): involved in, IMP PMID:30258100
- VTN (vitronectin): involved in, IGI with ComplexPortal:CPX-1795 PMID:22505472
- WWC1 (WW and C2 domain containing 1): involved in, IDA PMID:18596123; IBA
- ZG16B (zymogen granule protein 16B): involved in, IDA PMID:19302292; IDA PMID:36232715

Genes annotated directly: involved in, ISS (10):
- ADAM9 (ADAM metallopeptidase domain 9)
- CD47 (CD47 molecule)
- EPHA3 (EPH receptor A3)
- FAT1 (FAT atypical cadherin 1)
- FOXE1 (forkhead box E1)
- PRSS37 (serine protease 37)
- PTEN (phosphatase and tensin homolog)
- SHROOM2 (shroom family member 2)
- SIRPA (signal regulatory protein alpha)
- SPEF1 (sperm flagellar and cilia associated 1)

Genes annotated directly: involved in, IBA (93):
KDR CDH20 PIK3CD CDH9 CDH1 ITGB6 CDH8 NDEL1 MST1R FMNL2 AXL EFS WWC3 PIK3CG CDHR3 NCK1 ITGBL1 VAV1 CLEC14A USP9Y FSCN2 NTN4 VAV2 RHOC CTNNA1
NCKAP1 CDH2 GPC1 CORO7 CD151 FSCN3 CDH6 ITGB8 PIK3C2B ITGB3 APC2 CDH23 CTNNA2 CDH5 ITGB4 CDH26 JAM3 RNH1 CTNNA3 CDH12 PIK3CA CRK CDH24 TGFBR3L MERTK
ARPC5L DOCK1 CDH3 TYRO3 CDH13 FLT3 PIK3C2G FMNL1 MNMIP1 CDH7 GPC5 GPC4 CORO1A CRKL PAK2 CARMIL2 GRAPL CDH10 CDH19 NEDD9 WWC2 CDH15 USP9X GPC3 CSF1R
NCKAP1L CASS4 CDH17 NCK2 GPC2 CARMIL3 SH3KBP1 CD248 PAK3 FLT4 CDH18 CDH4 RHOF DOCK2 CDH22 NDE1 PIK3C2A VAV3

Genes annotated directly: involved in, IEA (17):
- PHLDB2 (pleckstrin homology like domain family B member 2)
- HBEGF (heparin binding EGF like growth factor)
- CCL21 (C-C motif chemokine ligand 21)
- MDK (midkine)
- PECAM1 (platelet and endothelial cell adhesion molecule 1)
- ATN1 (atrophin 1)
- C5 (complement C5)
- EPHB1 (EPH receptor B1)
- SORL1 (sortilin related receptor 1)
- PALLD (palladin, cytoskeletal associated protein)
- PDGFRB (platelet derived growth factor receptor beta)
- BDKRB1 (bradykinin receptor B1)
- GAS6 (growth arrest specific 6)
- PRKCI (protein kinase C iota)
- TMIGD1 (transmembrane and immunoglobulin domain containing 1)
- CXCR4 (C-X-C motif chemokine receptor 4)
- GFRA1 (GDNF family receptor alpha 1)

Genes annotated directly: involved in, IBA; IEA (5):
- DCHS1 (dachsous cadherin-related 1)
- CD2AP (CD2 associated protein)
- KIT (KIT proto-oncogene, receptor tyrosine kinase)
- PRICKLE1 (prickle planar cell polarity protein 1)
- PDGFRA (platelet derived growth factor receptor alpha)

Genes annotated directly: involved in, ISS; IEA (4):
- USP33 (ubiquitin specific peptidase 33)
- LIMA1 (LIM domain and actin binding 1)
- S1PR1 (sphingosine-1-phosphate receptor 1)
- ARHGAP35 (Rho GTPase activating protein 35)

Complexes and other annotated entities (1):
- Integrin alphav-beta3 complex: involved in, IGI with VTN PMID:22505472

Identifier: GO:0016477
Parent terms: is a cell motility
Child terms with annotated genes: ameboidal-type cell migration (71); neuron migration (82); substrate-dependent cell migration (16); glial cell migration (32); primordial germ cell migration (3); muscle cell migration (18); cell migration in hindbrain (10); hypothalamus cell migration (7); forebrain cell migration (38); cell migration involved in vasculogenesis (4); hematopoietic stem cell migration (5); cell migration involved in kidney development (1); endothelial cell migration (70); wound healing, spreading of cells (28); leukocyte migration (205); cell chemotaxis (202); cell migration involved in heart development (15); neuroblast migration (1); lymphoid lineage cell migration (2); skeletal muscle satellite cell migration (2); anterior visceral endoderm cell migration (1)
